pH-gated monoatomic ion channel activity
Gallus gallus, Gene Ontology annotations

Enables the transmembrane transfer of an inorganic ion by a channel that opens in response to a change in proton concentration (pH).

Identifier: GO:0160128
Synonyms: proton-gated ion channel activity
Parent terms: is a ligand-gated monoatomic ion channel activity
Child terms with annotated genes: pH-gated chloride channel activity (1); pH-gated sodium channel activity (2)
Aspect: molecular function
Evidence codes: IDA direct assay; IEA electronic annotation

Genes annotated directly (2):
- PKD2L1 (polycystin 2 like 1, transient receptor potential cation channel): enables, IEA
- ASIC1 (acid sensing ion channel subunit 1): enables, IDA PMID:17882215; IEA

Further genes annotated to more specific terms (3):
ASIC2 PACC1 ASIC1L
